Gene set: GOBP_REGULATION_OF_PROTEIN_LOCALIZATION_TO_CELL_PERIPHERY
Species: Homo sapiens
Database: MSigDB 2026.2.Hs, GO biological process
Description: regulation of protein localization to cell periphery
Exact source: GO:1904375

Members (151):
GPSM2, GRK2, MIR223, VAMP4, PPFIA1, ARRB1, VPS35, LYPLAL1, TMBIM1, PLS1, TGFB1, EZR, WNK1, LRRC15, ABCA2, TMEM59, EPHB2, RAB11A, PIK3R1, EPB41L3, MEST, AGR2, RSC1A1, PDPK1, ZDHHC7,
CAMK2G, TRAF6, ADAM10, PKDCC, GPC6, VTI1B, GBP1, CAMK2D, SAPCD2, EPHA2, NUMB, MRAP, SPTBN1, AR, TREM2, CAMK2A, STAC2, PTPN9, ATP2C1, DAG1, LZTFL1, VIL1, APPL1, PGRMC1, ARF6,
ALDH7A1, CACNG2, SORBS1, NUMA1, TNF, STX4, PPP1R9B, AP2M1, ZDHHC5, GPC4, CIB1, GABARAP, STX3, ITGA3, RAP1A, GPER1, AKT1, IFT27, GRIPAP1, CLTC, EGFR, AKAP5, RAB11FIP2, MRAP2, RHOG,
INS, EPB41L2, PRKCI, RACK1, LDLRAP1, PID1, STAC3, SQSTM1, PPP2R5A, RAB38, CLIP3, TMEM108, PKP1, LGALS13, RANGRF, CLN3, IFNG, GNAI1, ACTB, WNK3, ANXA13, MAP2K1, MMP14, NRXN1, SIRT6,
ARHGAP44, CAMK2B, DSG1, WNT3A, CNPY4, ARHGEF16, HRAS, ITGB1, VPS4A, ABI3, CPLX1, NKD2, DLG1, LYPLA1, CDK5, ZDHHC8, EFCAB7, PIAS1, CNST, OGT, ACSL3, LRP1, PRKCE, GHSR, SFN,
ZDHHC2, CSK, PRKCH, EPHA3, EPB41, BCL2L1, KIF5B, ATP2B4, IQSEC2, LGALS3, PLK1, PRKACA, VPS26B, EIF4G1, NETO1, RHOQ, NETO2, PICALM, DAB2, STAC, DPP10, OLFM1, RAMP3, WNK4, PRNP,
SNCA
